Organism: Danio rerio
Source: Gene Ontology annotations
Aspect: biological process
Evidence codes: IBA biological aspect of ancestor; IEA electronic annotation

Genes annotated directly (1):
- vars1: involved in, IEA; IBA

GO term: valyl-tRNA aminoacylation
The process of coupling valine to valyl-tRNA, catalyzed by valyl-tRNA synthetase. The valyl-tRNA synthetase is a class-I synthetase. The activated amino acid is transferred to the 2'-OH group of a valine-accetping tRNA. The 2'-O-aminoacyl-tRNA will ultimately migrate to the 3' position via transesterification.
Identifier: GO:0006438
Parent terms: is a tRNA aminoacylation for protein translation
